Transcription factor: ZNF143 (zinc finger protein 143)
Species: Homo sapiens
Database: ChEA3 tissue library, other lower GI
Content: genes co-expressed with the factor in samples of this tissue

Co-expressed genes (300):
CCNC, HCFC2, TRMT5, FPGT, LRRC40, FASTKD2, TBC1D23, ERO1B, MRPS30, SCYL2, ANKRD13C, RPE, DIS3, MOB4, RRAGB, WDR36, USPL1, SELENOT, MYNN, FAM114A2, TMEM168, CEP120, RHOT1, ZNF181, TBK1,
SYNJ1, ZNF235, ATP11C, LAMTOR3, RBM27, MTMR6, PEX3, RNF138, CHUK, YOD1, ATF2, VCPKMT, PLEKHA8, GNPDA2, ASF1A, TIPRL, LIG4, ZFP3, ZBTB11, TGDS, ZNF654, SETDB2, NEDD1, METTL4, LTN1,
ARHGAP12, ZBTB24, PPM1A, ARMC1, MINDY3, SHOC2, TADA1, ING3, VTA1, DCUN1D1, EIF2A, MAP4K3, CACNA2D1, WDR47, DDX20, HNRNPLL, RP11-835E18.4, MANEA, COG3, ZNF17, SLC10A7, MIER1, DARS2, LYSMD3, MRPL39,
TRAPPC13, EPC2, TMX1, BRWD3, BORA, AZI2, ARL5A, ABHD13, PKN2, RCOR3, TENT2, RPS6KC1, XPO4, ZNF518B, FHIP2A, MAP3K7, TBC1D15, TRAPPC8, ZNF398, STXBP3, TTC13, MED13, CHIC1, TRIM23, UBA6,
CCNJ, STRN, PPAT, TRUB1, CHD1, MARCHF7, CDK17, AGL, LEMD3, SNX13, OPA1, ZNF644, ZBTB33, TAS2R14, BIRC2, SLC25A46, SLC35A5, ATG5, FBXL3, LATS1, PIK3CA, ZNF92, BROX, OSBPL8, BTBD1,
ZFP1, SNX14, KPNA4, MFAP3, ZW10, YES1, SAMTOR, TAF5, TBCEL, WWP1, CHM, RPRD1A, PRKCI, RC3H1, YTHDC2, FNIP1, ETAA1, ZBTB44, COMMD2, ZNF484, POLR2B, FRS2, NMD3, GFM2, IPO11,
FEM1C, IFIT5, RAB22A, CLOCK, DCLRE1A, PTAR1, MTFR1, CUL2, MIB1, CSNK1G3, MOSPD2, ATXN7, NUFIP2, RIOK2, ACAP2, CRYZP1, ZBTB41, ARMC8, MAP3K2, GTF2H1, RMP64, ADAM17, LIN54, SOS1, KCTD9,
NEK7, PRDM10, HYCC1, FBXO30, SPAST, OSBPL11, UBE2G1, FBXO3, WDR44, RABEP1, UBXN2B, ZNF624, CARNMT1, ZNF140, ZNF12, RAP2A, UBE2D3, PAXBP1, DPP8, SLC30A7, POT1, RBAK, SMARCAD1, ITCH, BNIP2,
VAMP7, MAK16, TSEN15, NUDT12, PDS5A, SEC23IP, CCNH, PIGK, GABPA, DNAJB14, TMEM106B, ABHD17B, LIN9, CPNE3, RCHY1, TMX3, ABCE1, HELQ, ZHX1, CAPN7, MAPK8, CHML, ZNF148, UBL3, MIER3,
GNA13, UBE3A, BLTP3B, CRBN, DIMT1, SMAD4, SMIM13, RNF38, HSPA13, LNPEP, MTNAP1, PRMT3, TMEM65, SLC25A24, RB1, ARL5B, SLC19A2, TANK, ABHD10, NHLRC2, IPMK, RNF11, RC3H2, ZC3H11A, RNF139,
TRAPPC11, AP5M1, TNPO1, POLR2M, PPP2R5E, ZYG11B, CCDC126, RASA1, BTBD10, PTBP3, PPP4R1L, TWF1, E2F6, AGPS, PAQR3, ZNF655, MSL2, TMEM64, KLHL11, ETV3, CACUL1, G3BP1, ZNF227, EXOC5, ZNF678,
FOXN2, TRAPPC6B, ATE1, NRAS, RSPRY1, DNA2, PLRG1, ZNF782, WDR20, C6orf120, PIK3C2A, SAMD12, VAPA, RP11-64D22.1, RBM18, ZNF491, MKLN1, HS2ST1, C2orf69, GUF1, ZNF354C, ZNF112, VEZF1, TAS2R20, COMMD8
